mmu-miR-1306-5p
Mus musculus, DIANA-TarBase v9

Targets supported by qCLASH (2):
Atp6v0a1 Sez6l
